Organism: Homo sapiens
Source: ChEA3 tissue library, urinary
Content: genes co-expressed with the factor in samples of this tissue

Co-expressed genes (300):
EPS8L2, CBX7, CALCOCO1, DNAJB2, SPRYD3, CTDSP1, CTIF, LRP10, RAPGEF3, RETREG2, DAB2IP, BCL2L2, PBXIP1, TMEM127, TNFSF13, NFE2L1, TOLLIP, TNFSF12, RP5-1187M17.10, TNS1, CDH16, WWP2, ITM2B, GSN, TRIM8,
SUSD6, TEF, STAT6, RAB5B, KIFC3, GAS6, DMTN, ZER1, ELMO3, ARHGEF10L, GPRC5C, ARHGEF5, HLA-E, HDAC11, ACADVL, TNS2, ADAMTSL2, ITPKB, AIF1L, MAL, ARHGEF37, SOD3, NTN4, SPTBN2, EFHD1,
KIF1C, RAB11FIP5, CYS1, GPR108, SLC39A13, ZFAND3, PITPNM2, CASKIN2, RGL2, OGDH, TOM1L2, ACSS1, SAP30L, TIMP3, PLPP1, NFIC, HS6ST1, TP53INP2, LMBRD1, NDRG2, NUCB1, SLC9A3, EPB41L1, TOM1, TMEM204,
C6orf89, BICDL1, PTK2B, DAZAP2, CNPPD1, LAMP1, SDC4, NR1H2, ATP1A1, KLF13, GGT6, EMX1, CYSTM1, SLC48A1, SLC43A2, RASD1, TMEM72, EPAS1, CX3CL1, BCAM, CNDP2, CRY2, UMOD, TSC22D4, CTSF,
LTBP3, MYO1C, DENND1C, RAB17, PARP10, ABTB1, IGFBP4, RAMP3, NHERF2, NATD1, DCAF11, CPQ, ROGDI, LAMB2, NAPA, CREBL2, UBXN6, ZFP36L1, RGL3, LIMS2, TSPAN9, HSPA2, SLC44A2, TNS3, MTMR10,
GRB7, CST3, AFAP1L2, LLGL2, TLE5, SNX1, NAXD, IGFBP5, SCNN1G, RAP1GAP, MUC1, GORASP1, AQP2, TRPV4, SYNPO, TPRG1L, CAT, HSPB7, LDB1, ADGRG1, DDR1, SPNS2, NPEPL1, PLXNB1, RBPMS,
GLIS2, IRF5, AQP1, CLDN10, WBP1L, KIF12, EEIG1, ZHX3, ADCY5, A4GALT, TCTA, SCAMP2, KIF13B, ZFYVE1, EXOC3L2, RIPOR3, ZBTB7A, FXYD2, CYFIP2, HSD11B2, SCNN1A, MBP, VEGFB, TMEM9B, LYRM9,
MLLT6, TGOLN2, IL17RC, PLEKHG3, SORT1, SHFL, PARP3, BCL2L10, PTGER1, FBLN5, VPS39, JADE2, ZNF862, UBA7, MINDY1, KCNJ16, ESRRA, SUSD4, SEMA4A, TMEM86A, ZBTB7B, AVPR2, RASSF7, NOXA1, BGN,
TMT1A, METRNL, IMPA2, ASAH1, PALM3, ARSA, PRR35, BOK, JUP, ACTR1B, CASR, SMIM5, PEBP1, LITAF, KCNQ1, MAPKAPK2, TESK1, BCL2L1, CA12, PLVAP, FBXW4, CGNL1, ISCU, ARAP1, PLXNB2,
HGSNAT, DPP7, PIP4K2C, REEP5, PRSS8, ARHGEF17, HDAC7, MAFK, RUSF1, CLCNKB, CPT1A, CRB3, ADAMTSL5, ALAD, RUSC2, TSC22D1, MIR1199, TRIM26, HADHB, ABHD14B, ARHGEF34P, PHF1, NDRG1, PGAP3, ILDR1,
TMCO4, RASAL1, CUEDC1, SERPING1, KAZN, GCGR, ATXN1L, CDK18, TFEB, FAM107A, HPN, NHLRC4, ACACB, KCNJ1, CTDSPL, PGAP6, MINK1, SMPD1, KIF3B, WWC1, FAAH, ANXA11, SARAF, CDC42BPB, ECH1,
CTSA, CRAT, ARSD, RILP, WBP1, VWA1, CLCNKA, ABHD4, TAPBPL, SLC12A4, CES2, HNF1B, ARHGEF16, PLEKHA6, PPP2CB, APLP2, LCN12, CELSR2, RHBDD2, ZDHHC1, SLC9A8, CAPNS1, RRAS, ZBTB47, PKD2

Transcription factor: ZBTB4 (zinc finger and BTB domain containing 4)
